# mating plug produced

Organism: Caenorhabditis elegans
Source: WormBase phenotype annotations

Males form copulatory mating plugs.

Genes whose perturbation gives this phenotype (1):
- plg-1 (copulatory PLuG formation): (allele) WB:WBVar00144470

Identifier: WBPhenotype:0001729
Parent terms: is a mating plug production variant
